Disease: autosomal recessive intellectual developmental disorder 63
Species: Rattus norvegicus
Database: Rat Genome Database disease ontology annotations
Description: An autosomal recessive intellectual developmental disorder that has material basis in homozygous mutation in the CAMK2A gene on chromosome 5q32.
Identifier: DOID:0081224
Synonyms: INTELLECTUAL DISABILITY, AUTOSOMAL RECESSIVE 63; mental retardation, autosomal recessive 63; MRT63
Parent terms: is a autosomal recessive intellectual developmental disorder
Evidence codes: ISO sequence orthology

Genes annotated directly (1):
- Camk2a (calcium/calmodulin-dependent protein kinase II alpha): ISO from OMIM; ISO from ClinVar PMID:25741868
